Gene list: Regulation of Carbohydrate Catabolic Process (GO:0043470)
Species: Homo sapiens
Database: Enrichr library GO Biological Process 2026
Set type: genes annotated to a Gene Ontology biological process
Resource: http://www.geneontology.org/

Genes (15):
TIGAR EIF6 PRKAG2 OGT HIF1A GCKR ZBTB7A SLC2A6 PRKAG3 SCARB2 GCK ARL2 EP300 JMJD8 PRKAG1
